# BCL2L2

Organism: Homo sapiens
Source: miEAA, miRTarBase mature

microRNAs (58):
- hsa-miR-106a-5p
- hsa-miR-106b-5p
- hsa-miR-122-5p
- hsa-miR-1228-3p
- hsa-miR-125b-5p
- hsa-miR-129-2-3p
- hsa-miR-1296-5p
- hsa-miR-133b
- hsa-miR-17-5p
- hsa-miR-186-3p
- hsa-miR-195-5p
- hsa-miR-1976
- hsa-miR-203a-3p
- hsa-miR-204-5p
- hsa-miR-20a-5p
- hsa-miR-20b-5p
- hsa-miR-214-3p
- hsa-miR-221-5p
- hsa-miR-24-3p
- hsa-miR-302a-3p
- hsa-miR-302b-3p
- hsa-miR-302c-3p
- hsa-miR-302d-3p
- hsa-miR-302e
- hsa-miR-335-5p
- hsa-miR-361-3p
- hsa-miR-372-3p
- hsa-miR-373-3p
- hsa-miR-3943
- hsa-miR-4323
- hsa-miR-449b-3p
- hsa-miR-4691-3p
- hsa-miR-4731-5p
- hsa-miR-5089-5p
- hsa-miR-512-3p
- hsa-miR-512-5p
- hsa-miR-519d-3p
- hsa-miR-520a-3p
- hsa-miR-520b-3p
- hsa-miR-520c-3p
- hsa-miR-520d-3p
- hsa-miR-520e-3p
- hsa-miR-520g-3p
- hsa-miR-520h
- hsa-miR-526b-3p
- hsa-miR-5589-5p
- hsa-miR-619-5p
- hsa-miR-630
- hsa-miR-6506-5p
- hsa-miR-6769a-3p
- hsa-miR-6777-3p
- hsa-miR-6807-5p
- hsa-miR-6845-3p
- hsa-miR-6866-5p
- hsa-miR-8073
- hsa-miR-874-5p
- hsa-miR-877-5p
- hsa-miR-93-5p
